microRNA set: xenobiotic transmembrane transporter activity (GO:0042910)
Species: Mus musculus
Database: miEAA, GO Annotations indirect mature

microRNAs (14):
mmu-miR-466m-3p, mmu-miR-146a-5p, mmu-miR-466o-3p, mmu-miR-30a-5p, mmu-miR-3102-3p, mmu-miR-19b-3p, mmu-miR-297a-5p, mmu-miR-15a-5p, mmu-miR-3082-5p, mmu-miR-324-3p, mmu-let-7b-5p, mmu-miR-301b-3p, mmu-miR-146b-5p, mmu-miR-541-5p
